DNAH6 (Homo sapiens): relations recorded in MSigDB transcription factor motif sets

DNAH6 has its expression controlled by IRF8; STAT1; STAT2; TP53.